Disease: Acrodysostosis 1, with or without Hormone Resistance
Species: Homo sapiens
Database: Rat Genome Database disease ontology annotations
Identifier: DOID:9001451
Synonyms: ACRDYS1; ADOHR
Parent terms: is a acrodysostosis
Evidence codes: IAGP association of genotype and phenotype

Genes annotated directly (1):
- PRKAR1A (protein kinase cAMP-dependent type I regulatory subunit alpha): IAGP from ClinVar; IAGP from OMIM; IAGP from ClinVar PMID:11115848; 5 more
